# pyridoxine deficiency anemia

Organism: Rattus norvegicus
Source: Rat Genome Database disease ontology annotations
Evidence codes: IDA direct assay

A nutritional deficiency disease that is characterized by normocytic anemia associated with deficiency of pyridoxine (vitamin B6), and has material basis in decreased intake, malabsorption, increased clearance or breakdown, and certain medications (eg isoniazid).

Genes annotated directly (1):
- Ahcy (adenosylhomocysteinase): IDA PMID:11575573

Identifier: DOID:8455
Synonyms: pyridoxine deficiency; vitamin B6 deficiencies; vitamin B6 deficiency; vitamin B6 deficiency syndrome
Parent terms: is a anemia; is a Vitamin B Deficiency
